GO term: aspartate-tRNA ligase activity
Species: Escherichia coli K-12
Database: Gene Ontology annotations
Description: Catalysis of the reaction: ATP + L-aspartate + tRNA(Asp) = AMP + diphosphate + L-aspartyl-tRNA(Asp).
Identifier: GO:0004815
Synonyms: aspartyl-tRNA synthetase activity
Parent terms: is a aminoacyl-tRNA ligase activity
Aspect: molecular function
Evidence codes: EXP inferred from experiment; IBA biological aspect of ancestor; IDA direct assay; IEA electronic annotation

Genes annotated directly (1):
- aspS (aspartate--tRNA ligase): enables, EXP PMID:10918062; IDA PMID:9171418; IEA; IBA
